Autosomal recessive cerebelloparenchymal disorder type 3 ORPHA:1170
Homo sapiens, Enrichr library Orphanet Augmented 2021

Set type: genes associated with a disease
Resource: http://www.orphadata.org/

Genes (101):
- ADRM1 (ADRM1 26S proteasome ubiquitin receptor)
- AHCY (adenosylhomocysteinase)
- ARMC6 (armadillo repeat containing 6)
- ATAD3A (ATPase family AAA domain containing 3A)
- BCS1L (BCS1 ubiquinol-cytochrome c reductase complex chaperone)
- BOP1 (BOP1 ribosomal biogenesis factor)
- BUD23 (BUD23 rRNA methyltransferase and ribosome maturation factor)
- BYSL (bystin like)
- C19orf48P (chromosome 19 open reading frame 48, pseudogene)
- CCDC137 (coiled-coil domain containing 137)
- CCDC86 (coiled-coil domain containing 86)
- CCT7 (chaperonin containing TCP1 subunit 7)
- CLPP (caseinolytic mitochondrial matrix peptidase proteolytic subunit)
- CTU2 (cytosolic thiouridylase subunit 2)
- CYC1 (cytochrome c1)
- DDX49 (DEAD-box helicase 49)
- DDX54 (DEAD-box helicase 54)
- DDX56 (DEAD-box helicase 56)
- DHX30 (DExH-box helicase 30)
- DPH2 (diphthamide biosynthesis 2)
- EFTUD2 (elongation factor Tu GTP binding domain containing 2)
- EIF3B (eukaryotic translation initiation factor 3 subunit B)
- EIF3I (eukaryotic translation initiation factor 3 subunit I)
- EIF5A (eukaryotic translation initiation factor 5A)
- ELAC2 (elaC ribonuclease Z 2)
- ENTR1 (endosome associated trafficking regulator 1)
- ERAL1 (Era like 12S mitochondrial rRNA chaperone 1)
- EXOSC5 (exosome component 5)
- FARSA (phenylalanyl-tRNA synthetase subunit alpha)
- FASTKD4 (FASTK mitochondrial RNA regulator 4)
- GPS1 (G protein pathway suppressor 1)
- GRWD1 (glutamate rich WD repeat containing 1)
- GTF3C5 (general transcription factor IIIC subunit 5)
- HARS1 (histidyl-tRNA synthetase 1)
- IFRD2 (interferon related developmental regulator 2)
- IMP4 (IMP U3 small nucleolar ribonucleoprotein 4)
- IPO4 (importin 4)
- LONP1 (lon peptidase 1, mitochondrial)
- MDH2 (malate dehydrogenase 2)
- MLST8 (MTOR associated protein MLST8)
- MRM3 (mitochondrial rRNA methyltransferase 3)
- MRPL12 (mitochondrial ribosomal protein L12)
- MRPL2 (mitochondrial ribosomal protein L2)
- MRPL28 (mitochondrial ribosomal protein L28)
- MRPL37 (mitochondrial ribosomal protein L37)
- MRPL38 (mitochondrial ribosomal protein L38)
- MRPL4 (mitochondrial ribosomal protein L4)
- MRPS12 (mitochondrial ribosomal protein S12)
- MRPS2 (mitochondrial ribosomal protein S2)
- MRPS7 (mitochondrial ribosomal protein S7)
- MRTO4 (MRT4 homolog, ribosome maturation factor)
- MYBBP1A (MYB binding protein 1a)
- NDUFV1 (NADH:ubiquinone oxidoreductase core subunit V1)
- NHP2 (NHP2 ribonucleoprotein)
- NOC2L (NOC2 like nucleolar associated transcriptional repressor)
- NOC4L (nucleolar complex associated 4 homolog)
- NOP16 (NOP16 nucleolar protein)
- NOP2 (NOP2 nucleolar protein)
- NPM3 (nucleophosmin/nucleoplasmin 3)
- NTMT1 (N-terminal Xaa-Pro-Lys N-methyltransferase 1)
- NUBP2 (NUBP iron-sulfur cluster assembly factor 2, cytosolic)
- PES1 (pescadillo ribosomal biogenesis factor 1)
- PMPCA (peptidase, mitochondrial processing subunit alpha)
- POLD2 (DNA polymerase delta 2, accessory subunit)
- POP7 (POP7 ribonuclease P/MRP subunit)
- PPAN (peter pan homolog)
- PPM1G (protein phosphatase, Mg2+/Mn2+ dependent 1G)
- PRMT1 (protein arginine methyltransferase 1)
- PRPF31 (pre-mRNA processing factor 31)
- PSMC3 (proteasome 26S subunit, ATPase 3)
- PSMD3 (proteasome 26S subunit, non-ATPase 3)
- PUF60 (poly(U) binding splicing factor 60)
- RANGAP1 (Ran GTPase activating protein 1)
- RHBDD3 (rhomboid domain containing 3)
- RPL8 (ribosomal protein L8)
- RRP1 (ribosomal RNA processing 1)
- RRP9 (ribosomal RNA processing 9, U3 small nucleolar RNA binding protein)
- RUVBL2 (RuvB like AAA ATPase 2)
- SARS2 (seryl-tRNA synthetase 2, mitochondrial)
- SGTA (small glutamine rich tetratricopeptide repeat co-chaperone alpha)
- SHMT2 (serine hydroxymethyltransferase 2)
- SLC25A10 (solute carrier family 25 member 10)
- SLC5A6 (solute carrier family 5 member 6)
- SLX9 (SLX9 ribosome biogenesis factor)
- SMPD4 (sphingomyelin phosphodiesterase 4)
- SNRPA (small nuclear ribonucleoprotein polypeptide A)
- SNRPB (small nuclear ribonucleoprotein polypeptides B and B1)
- STOML2 (stomatin like 2)
- TARBP2 (TARBP2 subunit of RISC loading complex)
- TBL3 (transducin beta like 3)
- THOP1 (thimet oligopeptidase 1)
- TIMM44 (translocase of inner mitochondrial membrane 44)
- TMEM161A (transmembrane protein 161A)
- TOMM40 (translocase of outer mitochondrial membrane 40)
- TRAP1 (TNF receptor associated protein 1)
- TRMT1 (tRNA methyltransferase 1)
- TUFM (Tu translation elongation factor, mitochondrial)
- VARS1 (valyl-tRNA synthetase 1)
- WDR18 (WD repeat domain 18)
- WDR4 (WDR4 tRNA N7-guanosine methyltransferase non-catalytic subunit)
- WDR5 (WD repeat domain 5)
